GO term: CA3 pyramidal cell dendrite
Species: Mus musculus
Database: Gene Ontology annotations
Description: A dendrite of a hippocampal CA3 pyramidal cell.
Identifier: GO:0097442
Parent terms: is a dendrite
Aspect: cellular component
Evidence codes: IDA direct assay

Genes annotated directly (3):
- Map2 (microtubule-associated protein 2): located in, IDA PMID:18165320
- Slc4a10 (solute carrier family 4, sodium bicarbonate cotransporter-like, member 10): located in, IDA PMID:18165320
- Tnn (tenascin N): located in, IDA PMID:12812753
